FAR/SIP/STRIPAK complex
Saccharomyces cerevisiae S288C, Gene Ontology annotations

A conserved protein phosphatase type 2A complex which contains a protein phosphatase type 2A, a protein phosphatase regulatory subunit, a striatin, an FHA domain protein and other subunits (at least six proteins). In fission yeast this complex negatively regulate the septation initiation network at the spindle pole body.

Identifier: GO:0090443
Synonyms: SIN inhibitory phosphatase (SIP) complex; SIN inhibitory phosphatase complex; SIP complex; striatin interacting phosphatase and kinase complex
Parent terms: is a protein-containing complex
Aspect: cellular component
Evidence codes: IBA biological aspect of ancestor; NAS non-traceable author statement

Genes annotated directly (7):
- FAR3 (Far3p): part of, NAS PMID:38452140
- FAR7 (Far7p): part of, NAS PMID:38452140
- FAR8 (Far8p): part of, NAS PMID:38452140; IBA
- PPG1 (putative serine/threonine-protein kinase PPG1): part of, NAS PMID:38452140; IBA
- VPS64 (Vps64p): part of, NAS PMID:38452140
- FAR10 (Far10p): part of, NAS PMID:38452140
- FAR11 (Far11p): part of, NAS PMID:38452140; IBA
